Organism: Dictyostelium discoideum
Source: Gene Ontology annotations
Aspect: cellular component
Evidence codes: IBA biological aspect of ancestor

Genes annotated directly: part of, IBA (4):
DDB_G0293300, abcH3, DDB_G0274195, DDB_G0293476

Further genes annotated to more specific terms (3):
DDB_G0284785, lig4, xrcc4

GO term: DNA repair complex
A protein complex involved in DNA repair processes including direct reversal, base excision repair, nucleotide excision repair, photoreactivation, bypass, double-strand break repair pathway, and mismatch repair pathway.
Identifier: GO:1990391
Synonyms: DNA damage repair complex
Parent terms: is a catalytic complex
Child terms with annotated genes: nonhomologous end joining complex (3)
